Disease: Idiopathic Basal Ganglia Calcification, Childhood Onset
Species: Homo sapiens
Database: Rat Genome Database disease ontology annotations
Identifier: DOID:9008702
Synonyms: bilateral striopallidodentate calcinosis, childhood onset; IBGC, childhood onset; idiopathic nonarteriosclerotic cerebral calcification, childhood onset
Parent terms: is a basal ganglia calcification
Evidence codes: IAGP association of genotype and phenotype

Genes annotated directly (2):
- IFIH1 (interferon induced with helicase C domain 1): IAGP from ClinVar PMID:25741868
- SLC20A2 (solute carrier family 20 member 2): IAGP from ClinVar
